# Unc_6 iModulon

Organism: Streptococcus pyogenes
Source: iModulonDB, dataset modulome
Method: independent component analysis of an RNA expression compendium
Expression variance explained: 0.85%

Member genes:
- SP5448_01425: transposase [Function unknown]
- SP5448_03530: excisionase [Function unknown]
- isp2_2 (SP5448_08745): hypothetical protein [Function unknown]
- ihk (SP5448_08750): histidine kinase [Signal transduction mechanisms]
- SP5448_08755: chemotaxis protein CheY [Signal transduction mechanisms]
- yvrN (SP5448_08760): ABC transporter permease [Defense mechanisms]
- macB_2 (SP5448_08765): macrolide ABC transporter ATP-binding protein [Defense mechanisms]
- SP5448_08770: ABC transporter ATP-binding protein [Cell wall/membrane/envelope biogenesis]
- SP5448_08775: ABC transporter [Function unknown]

Category: Uncharacterized
